Organism: Homo sapiens
Source: GeneSigDB
Tissue: Lymphoma
Study organism: Human
Platform: affy_U133Plus2
Source paper: PMID 19797726, Table2b1

Genes (39):
C1QA, C1QC, C2, C3AR1, CASP5, CCL8, CCR1, CCRL2, CD14, CD163, CD274, CD74, CD80, CD86, CSF1R, CSF3R, CXCL10, CXCL16, FCER1G, FCGR1A, FCGR3B, ICAM1, IFI6, IFIT3, IFNAR1,
IFNGR2, IL18BP, IL1RN, IRAK3, MSR1, PDCD1LG2, S100A9, SOD2, STAT1, TLR1, TLR2, TLR4, TLR8, VSIG4

Signature: Lymphoma_VanLoo09_40genes
Table 2B. A selection of genes differentially expressed between NLPHL and THRLBCL (P<0.001)  expressed at higher levels in THRLBCL
